Compound: PD134330
Species: Homo sapiens
Database: Probes & Drugs

Targets (4):
- CSNK2A1 (casein kinase 2 alpha 1): biochemical pActivity 7.02; cellular pActivity 8.52
- PIM1 (Pim-1 proto-oncogene, serine/threonine kinase): biochemical pActivity 5.92
- PIM2 (Pim-2 proto-oncogene, serine/threonine kinase): biochemical pActivity 5.0
- PIM3 (Pim-3 proto-oncogene, serine/threonine kinase): cellular pActivity 6.64
